Organism: Xenopus tropicalis
Source: Gene Ontology annotations
Aspect: molecular function
Evidence codes: IBA biological aspect of ancestor

Genes annotated directly (1):
- adrb2 (adrenoceptor beta 2): enables, IBA

GO term: norepinephrine binding
Binding to norepinephrine, (3,4-dihydroxyphenyl-2-aminoethanol), a hormone secreted by the adrenal medulla and a neurotransmitter in the sympathetic peripheral nervous system and in some tracts of the CNS. It is also the biosynthetic precursor of epinephrine.
Identifier: GO:0051380
Synonyms: noradrenaline binding
Parent terms: is a cation binding; is a catecholamine binding
